Organism: Rattus norvegicus
Source: Rat Genome Database disease ontology annotations
Evidence codes: ISO sequence orthology

Genes annotated directly (1):
- Guca1b (guanylate cyclase activator 1B): ISO from OMIM; ISO from ClinVar PMID:15452722

Disease: retinitis pigmentosa 48
A retinitis pigmentosa that has material basis in mutation in the GUCA1B gene on chromosome 6p21.1.
Identifier: DOID:0110382
Synonyms: RP48
Parent terms: is a retinitis pigmentosa
